microRNA set: SLC31A2
Species: Homo sapiens
Database: miEAA, miRTarBase mature

microRNAs (1):
hsa-miR-124-3p
